Organism: Rattus norvegicus
Source: Rat Genome Database disease ontology annotations
Evidence codes: ISO sequence orthology

Genes annotated directly (1):
- Alg5 (ALG5, dolichyl-phosphate beta-glucosyltransferase): ISO from OMIM; ISO from ClinVar PMID:25741868

Disease: polycystic kidney disease 7
A autosomal dominant polycystic kidney disease characterized by the development of small kidney cysts and renal interstitial fibrosis causing adult-onset progressive loss of kidney function leading to end-stage kidney disease after around 60 years of age that has material basis in heterozygous mutation in the ALG5 gene on chromosome 13q13.
Identifier: DOID:0060952
Synonyms: ALG5-RELATED DISORDER; PKD7
Parent terms: is a autosomal dominant polycystic kidney disease
